cysteine dioxygenase activity
Bos taurus, Gene Ontology annotations

Catalysis of the reaction: L-cysteine + O2 = 3-sulfino-L-alanine + H+.

Identifier: GO:0017172
Parent terms: is a oxidoreductase activity, acting on single donors with incorporation of molecular oxygen, incorporation of two atoms of oxygen
Aspect: molecular function
Evidence codes: IBA biological aspect of ancestor; IEA electronic annotation; ISS sequence or structural similarity

Genes annotated directly (1):
- CDO1 (cysteine dioxygenase type 1): enables, IEA; ISS; IBA
